# C1QTNF9-AS1

Organism: Homo sapiens
Source: Enrichr library lncHUB lncRNA Co-Expression
Set type: genes whose expression correlates most with the named gene across public RNA-seq samples
Resource: https://amp.pharm.mssm.edu/lnchub/

Genes (100):
TMEM275 OR1G1 FOXN1 TFDP3 KREMEN2 VWCE NEO1 PPP1R1C FAM240C PABPN1L NTF4 SLC46A2 EBF3 CCDC27 SCN4B ZSCAN4 FOXC1 TSC2 SEMA3F PNMA8A LRRC47 PASK OR2V1 PCSK6 SMIM1
SLIT3 CRIPTO RBMS3 RAB3IL1 C1QTNF9B MEIG1 SLCO5A1 PNMA8B CCDC3 PHEX PAX1 NBPF20 EYA1 ZAP70 KRTAP5-9 STOX1 C1QTNF12 TP73 BEND5 CNTN4 APOBEC2 JAM3 LTB4R PDXK NFKB1
BTNL9 CHRM4 ZNF606 DIPK2A KRTAP5-10 GTF2IRD2 USP20 KIF25 KCNIP3 PLTP EYA4 CCDC8 SEPTIN5 CD300LG NKX2-4 HIC1 TCF24 GPC4 PPP2R3B NEURL2 RAB11FIP2 CLEC1A TMTC1 SIX1 HOXA2
LYSMD4 BRD1 GP1BB LTBP3 KAZALD1 TBATA TMEM204 ZNF442 FBN3 GAS6 PDGFRL C22orf31 ZFP2 PAX9 GIPC3 SLC46A1 CCDC144NL C1QTNF9 FAM124A H2BW2 IZUMO1R SH3RF3 TBX1 CLCN1 PRSS16
